Organism: Homo sapiens
Source: KEA3, HIPPIE library
Content: binding partners from HIPPIE

Interacting proteins (7):
FCHSD1, HNRNPL, PACSIN2, PACSIN3, PPM1G, SRPK2, TRIP10

Kinase: SBK1 (SH3 domain binding kinase 1)
